Organism: Caenorhabditis elegans
Source: WormEnrichr library GO Biological Process 2018
Set type: genes annotated to a Gene Ontology biological process

Genes (25):
- aipl-1 (Anaphase-promoting complex subunit 4-like WD40 domain-containing protein)
- chn-1 (E3 ubiquitin-protein ligase CHIP)
- dyb-1 (Dystrobrevin-1)
- dyc-1 (Dystrophin-like protein 1)
- dys-1 (Dystrophin;Dystrophin-1)
- frm-1 (Moesin/ezrin/radixin homolog 1)
- frm-2 (Moesin/ezrin/radixin homolog 1)
- frm-4 (FERM domain-containing protein)
- mup-2 (Troponin T)
- pat-4 (Integrin-linked protein kinase homolog pat-4)
- slo-1 (BK channel;Calcium-activated potassium channel slo-1)
- stn-1 (Syntrophin-1)
- tmd-2 (Tropomodulin)
- tnt-2 (Troponin T)
- tnt-3 (TropoNin T;Troponin T)
- tnt-4 (Troponin T, skeletal muscle)
- unc-22 (Twitchin;non-specific serine/threonine protein kinase)
- unc-27 (Troponin I 2)
- unc-45 (UNC-45/Cro1/She4 central domain-containing protein)
- unc-52 (Basement membrane proteoglycan;Basement membrane-specific heparan sulfate proteoglycan core protein;Ig-like domain-containing protein)
- unc-78 (Actin-interacting protein 1)
- unc-87 (Protein unc-87)
- unc-89 (Muscle M-line assembly protein unc-89)
- unc-94 (Tropomodulin)
- unc-98 (Zinc finger protein unc-98)

Gene list: actomyosin structure organization (GO:0031032)
